ABarpaaaap
Caenorhabditis elegans, WormBase anatomy annotations

embryonic cell

Identifier: WBbt:0006246
Parent terms: is a embryonic cell

Genes expressed here (5):
- zip-8 (bZIP transcription factor 8): WBPaper00040986
- elt-6 (Transcription factor elt-6): WBPaper00004833
- egl-18 (Putative transcription factor egl-18): WBPaper00004833
- fkh-4 (Forkhead box protein fkh-4): WBPaper00040986
- hcp-3 (Histone H3-like centromeric protein hcp-3): uncertain, WBPaper00005281
